D-aspartic acid
Homo sapiens, Probes & Drugs

Targets (9):
- FFP: biochemical pActivity 4.47
- GRIN1 (glutamate ionotropic receptor NMDA type subunit 1): biochemical pActivity 5.0
- GRIN2A (glutamate ionotropic receptor NMDA type subunit 2A): biochemical pActivity 5.0
- GRIN2B (glutamate ionotropic receptor NMDA type subunit 2B): biochemical pActivity 5.0
- GRIN2C (glutamate ionotropic receptor NMDA type subunit 2C): biochemical pActivity 5.0
- GRIN2D (glutamate ionotropic receptor NMDA type subunit 2D): biochemical pActivity 5.0
- GRIN3A (glutamate ionotropic receptor NMDA type subunit 3A): biochemical pActivity 5.0
- GRIN3B (glutamate ionotropic receptor NMDA type subunit 3B): biochemical pActivity 5.0
- TSHR (thyroid stimulating hormone receptor): biochemical pActivity 5.1
